# free ubiquitin chain polymerization

Organism: Xenopus laevis
Source: Gene Ontology annotations
Aspect: biological process
Evidence codes: ISS sequence or structural similarity

The process of creating free ubiquitin chains, compounds composed of a large number of ubiquitin monomers. These chains are not conjugated to a protein.

Genes annotated directly (3):
- ube2c.L (ubiquitin conjugating enzyme E2 C L homeolog): acts upstream of or within, ISS
- ube2s.L (ubiquitin conjugating enzyme E2 S L homeolog): acts upstream of or within, ISS
- ube2s.S (ubiquitin conjugating enzyme E2 S S homeolog): acts upstream of or within, ISS

Identifier: GO:0010994
Parent terms: is a protein polymerization; part of ubiquitin recycling
